SNARE complex assembly
Danio rerio, Gene Ontology annotations

The aggregation, arrangement and bonding together of a set of components to form a SNARE complex, a protein complex involved in membrane fusion; a stable ternary complex consisting of a four-helix bundle, usually formed from one R-SNARE and three Q-SNAREs with an ionic layer sandwiched between hydrophobic layers.

Identifier: GO:0035493
Parent terms: is a protein-containing complex assembly; part of vesicle fusion
Aspect: biological process
Evidence codes: IBA biological aspect of ancestor

Genes annotated directly (2):
- si:ch73-234b20.5 (si:ch73-234b20.5): involved in, IBA
- vamp5 (vesicle-associated membrane protein 5): involved in, IBA
